Organism: Candidozyma auris
Source: Gene Ontology annotations
Aspect: molecular function
Evidence codes: IEA electronic annotation

Genes annotated directly (1):
- B9J08_002453: enables, IEA

GO term: L-isoleucine:2-oxoglutarate transaminase activity
Catalysis of the reaction: L-isoleucine + 2-oxoglutarate = (S)-3-methyl-2-oxopentanoate + L-glutamate.
Identifier: GO:0052656
Synonyms: L-isoleucine aminotransferase activity; L-isoleucine-2-oxoglutarate transaminase activity
Parent terms: is a branched-chain-amino-acid:2-oxoglutarate transaminase activity
